# Resistance to thyroid hormone due to a mutation in thyroid hormone receptor beta

Organism: Homo sapiens
Source: Orphanet rare diseases and associated genes

A rare genetic hyperthyroidism characterized by elevated levels of circulating free thyroid hormones, normal or elevated thyroid-stimulating hormone, decreased peripheral tissue responses to iodothyronine action, and a highly variable clinical phenotype which most commonly includes goiter, resting tachycardia, osteoporosis, short stature, and attention deficit disorder. Some patients may be entirely asymptomatic.

Associated genes (1):
- THRB (thyroid hormone receptor beta): disease-causing germline mutation(s), PMID:30976996

Identifier: ORPHA:566243
Parent terms: is a Syndrome of reduced sensitivity to thyroid hormone
